# succinic semialdehyde dehydrogenase deficiency

Organism: Xenopus laevis
Source: Alliance of Genome Resources disease annotations
Evidence codes: IEA electronic annotation

A gamma-amino butyric acid metabolism disorder that is characterized by a deficiency of succinic semialdehyde dehydrogenase resulting in elevated levels of gamma-hydroxybutyric acid.

Associated genes (2):
- aldh5a1.S (aldehyde dehydrogenase 5 family member A1 S homeolog): implicated via orthology, IEA based on ALDH5A1 (Hsa)
- aldh5a1.L (aldehyde dehydrogenase 5 family member A1 L homeolog): implicated via orthology, IEA based on ALDH5A1 (Hsa)

Identifier: DOID:0060175
Synonyms: 4-hydroxybutyric aciduria; 4-hydroxybutyricaciduria; GABA metabolic defect; gamma-hydroxybutyric acidemia; gamma-hydroxybutyric aciduria; SSADH
Parent terms: is a gamma-amino butyric acid metabolism disorder; is a Developmental Disabilities; is a amino acid metabolic disorder
